Organism: Homo sapiens
Source: Enrichr library BioPlex 2017
Set type: proteins that physically interact with the named protein or belong to its complex
Resource: http://bioplex.hms.harvard.edu/

Genes (15):
- SYNC (syncoilin, intermediate filament protein)
- SPINT2 (serine peptidase inhibitor, Kunitz type 2)
- ABRAXAS2 (abraxas 2, BRISC complex subunit)
- RRP8 (ribosomal RNA processing 8)
- PSMC5 (proteasome 26S subunit, ATPase 5)
- EXOC1 (exocyst complex component 1)
- TMEM52B (transmembrane protein 52B)
- IKZF5 (IKAROS family zinc finger 5)
- IL20RA (interleukin 20 receptor subunit alpha)
- ZSCAN31 (zinc finger and SCAN domain containing 31)
- TSPAN5 (tetraspanin 5)
- HCFC1 (host cell factor C1)
- OGT (O-linked N-acetylglucosamine (GlcNAc) transferase)
- PSME3 (proteasome activator subunit 3)
- PRDM5 (PR/SET domain 5)

Gene set: THAP11
